leukotriene D4 biosynthetic process
Xenopus tropicalis, Gene Ontology annotations

The chemical reactions and pathways resulting in the formation of leukotriene D4.

Identifier: GO:1901750
Synonyms: leukotriene D4 anabolism; leukotriene D4 biosynthesis; leukotriene D4 formation; leukotriene D4 synthesis
Parent terms: is a leukotriene biosynthetic process; is a sulfur compound biosynthetic process; is a fatty acid derivative biosynthetic process
Aspect: biological process
Evidence codes: IBA biological aspect of ancestor

Genes annotated directly (1):
- ggt5 (gamma-glutamyltransferase 5): involved in, IBA
